negative regulation of non-canonical NF-kappaB signal transduction
Homo sapiens, Gene Ontology annotations

Any process that stops, prevents or reduces the frequency, rate or extent of non-canonical NF-kappaB signaling cascade.

Identifier: GO:1901223
Synonyms: down regulation of NIK/NF-kappaB cascade; down regulation of non-canonical NF-KB signaling; down regulation of noncanonical NF-kappaB signaling; down regulation of noncanonical nuclear factor kappaB (NF-kappaB) pathway; down-regulation of NIK/NF-kappaB cascade; down-regulation of non-canonical NF-KB signaling
Parent terms: is a regulation of non-canonical NF-kappaB signal transduction; is a negative regulation of intracellular signal transduction
Regulates: negatively regulates non-canonical NF-kappaB signal transduction
Aspect: biological process
Evidence codes: IBA biological aspect of ancestor; IDA direct assay; IEA electronic annotation; IGI genetic interaction; IMP mutant phenotype; ISS sequence or structural similarity; NAS non-traceable author statement

Genes annotated directly (38):
- MIR15B (microRNA 15b): acts upstream of, IGI with APP (part of negative regulation of inflammatory response) PMID:29961672
- MIR21 (microRNA 21): involved in, IMP (part of cellular response to lipopolysaccharide) PMID:19946272; ISS (has input UniProtKB:Q7TQN4; part of cellular response to hydrogen peroxide; occurs in cardiac muscle cell; occurs in neonate stage)
- MIR29B1 (microRNA 29b-1): involved in, IDA PMID:26687115
- NLRC3 (NLR family CARD domain containing 3): involved in, IDA PMID:25277106
- C1QTNF3 (C1q and TNF related 3): involved in, IDA (has input RELA) PMID:16213490
- BMP7 (bone morphogenetic protein 7): involved in, ISS
- MIR766 (microRNA 766): acts upstream of, IDA (part of cellular response to tumor necrosis factor; part of cellular response to interleukin-1) PMID:30769772
- MIR132 (microRNA 132): involved in, ISS (part of negative regulation of cellular response to oxidative stress)
- IFI35 (interferon induced protein 35): involved in, IMP PMID:29350881; IEA
- MIR204 (microRNA 204): acts upstream of, IDA (occurs in chondrocyte; part of negative regulation of inflammatory response; has input RELA; part of response to interleukin-1) PMID:29441883
- UACA (uveal autoantigen with coiled-coil domains and ankyrin repeats): involved in, IBA
- NLRP2 (NLR family pyrin domain containing 2): involved in, IGI with NLRP3, PYCARD PMID:15817483; IEA
- ADIPOR1 (adiponectin receptor 1): involved in, IMP (occurs in epithelial cell) PMID:23776679
- NLRP12 (NLR family pyrin domain containing 12): involved in, IDA PMID:17237370; IBA; IEA
- MIR508 (microRNA 508): acts upstream of, IDA PMID:26801246
- MIR149 (microRNA 149): involved in, ISS (happens during cellular response to tumor necrosis factor)
- MIR9-1 (microRNA 9-1): acts upstream of, IDA PMID:26354749
- SPI1 (Spi-1 proto-oncogene): involved in, IMP (happens during defense response to tumor cell) PMID:28362429
- TRIM40 (tripartite motif containing 40): involved in, NAS PMID:21474709
- MIR27B (microRNA 27b): acts upstream of or within, IGI with TNF (occurs in synovial cell) PMID:31124343
- PPM1B (protein phosphatase, Mg2+/Mn2+ dependent 1B): involved in, IMP PMID:18930133; IEA
- NFKBIA (NFKB inhibitor alpha): involved in, IDA (part of toll-like receptor 4 signaling pathway) PMID:7479976
- TRIM60 (tripartite motif containing 60): involved in, IDA PMID:33184450
- CCN3 (cellular communication network factor 3): involved in, IMP PMID:21063504
- NMI (N-myc and STAT interactor): involved in, IDA PMID:29350881; IEA
- NLRP3 (NLR family pyrin domain containing 3): involved in, IDA PMID:14662828; IBA
- DDX3X (DEAD-box helicase 3 X-linked): involved in, IMP PMID:27736973
- CPNE1 (copine 1): involved in, IMP PMID:18212740
- BCL3 (BCL3 transcription coactivator): involved in, IDA PMID:16306601
- RELA (RELA proto-oncogene, NF-kB subunit): involved in, IMP PMID:18212740
- MIR223 (microRNA 223): involved in, ISS (part of defense response to bacterium)
- PYDC2 (pyrin domain containing 2): involved in, IMP PMID:17339483; IEA
- NDUFC2 (NADH:ubiquinone oxidoreductase subunit C2): involved in, IEA
- TRIM15 (tripartite motif containing 15): involved in, IDA PMID:34871740
- CYLD (CYLD lysine 63 deubiquitinase): involved in, IDA PMID:18313383
- PPM1A (protein phosphatase, Mg2+/Mn2+ dependent 1A): involved in, IMP PMID:18930133; IEA
- HDAC7 (histone deacetylase 7): involved in, IMP (has input ACTN4) PMID:25411248
- DAB2IP (DAB2 interacting protein): involved in, IMP PMID:20154697

Genes annotated directly: involved in, ISS; IEA (5):
FOXJ1 ADGRG3 MKRN2 ZC3H12A TRAF1
